GO term: regulation of protein localization to synapse
Species: Homo sapiens
Database: Gene Ontology annotations
Description: Any process that modulates the frequency, rate or extent of protein localization to synapse.
Identifier: GO:1902473
Synonyms: regulation of protein localisation to synapse
Parent terms: is a regulation of protein localization
Regulates: regulates protein localization to synapse
Child terms with annotated genes: regulation of neurotransmitter receptor localization to postsynaptic specialization membrane (18); regulation of neurotransmitter receptor transport, endosome to postsynaptic membrane (2); positive regulation of protein localization to synapse (5); regulation of protein localization to presynapse (2)
Aspect: biological process
Evidence codes: IDA direct assay; IEA electronic annotation

Genes annotated directly (2):
- ABHD17B (abhydrolase domain containing 17B, depalmitoylase): involved in, IEA
- DLG1 (discs large MAGUK scaffold protein 1): involved in, IDA (has input ADAM10; happens during long-term synaptic depression) PMID:23676497; IEA

Further genes annotated to more specific terms (25):
- ADAM10 (ADAM metallopeptidase domain 10)
- ARHGAP44 (Rho GTPase activating protein 44)
- DAG1 (dystroglycan 1)
- DVL1 (dishevelled segment polarity protein 1)
- EPB41L3 (erythrocyte membrane protein band 4.1 like 3)
- GABARAP (GABA type A receptor-associated protein)
- GHSR (growth hormone secretagogue receptor)
- GPC4 (glypican 4)
- GPC6 (glypican 6)
- GRIPAP1 (GRIP1 associated protein 1)
- HRAS (HRas proto-oncogene, GTPase)
- IQSEC2 (IQ motif and Sec7 domain ArfGEF 2)
- MAP2K1 (mitogen-activated protein kinase kinase 1)
- MAPT (microtubule associated protein tau)
- NETO1 (neuropilin and tolloid like 1)
- NETO2 (neuropilin and tolloid like 2)
- NLGN2 (neuroligin 2)
- OGT (O-linked N-acetylglucosamine (GlcNAc) transferase)
- OLFM1 (olfactomedin 1)
- RAP1A (RAP1A, member of RAS oncogene family)
- TMEM108 (transmembrane protein 108)
- TRAF6 (TNF receptor associated factor 6)
- VPS26B (VPS26 retromer complex component B)
- WNT5A (Wnt family member 5A)
- WNT7A (Wnt family member 7A)
